Organism: Canis lupus familiaris
Source: Gene Ontology annotations
Aspect: biological process
Evidence codes: IEA electronic annotation

Genes annotated directly: involved in, IEA (6):
PRELID1 CRTAM ABL1 TBX21 BCL6 CCR2

Further genes annotated to more specific terms (59):
IHH CTLA4 SMAD7 ANXA1 TOX RARA FOXJ1 TGFB1 LAG3 GLI3 IL36B ZNF683 TMEM131L FOXO3 RAG1 AP3B1 RASGRP1 SOX4 VSIR PCK1 NKAP DUSP10 AMBRA1 BMP4 SOX12
A0A8I3NB07 RHOH NFKBIZ ZBTB16 FOXP3 ZBTB7B FOXN1 SOCS5 IRF1 LOXL3 ZAP70 IL4I1 KCNK18 PRDM1 ASCL2 STAT5A IL23A XBP1 MALT1 IL2 EP300 CD27 RC3H1 RC3H2 CD69
GATA3 JAK3 SART1 HMGB1 IL27 FANCA BRD2 PRKCZ ZMIZ1

GO term: regulation of T cell differentiation
Any process that modulates the frequency, rate or extent of T cell differentiation.
Identifier: GO:0045580
Synonyms: regulation of T lymphocyte differentiation; regulation of T-cell differentiation; regulation of T-lymphocyte differentiation
Parent terms: is a regulation of lymphocyte differentiation; is a regulation of T cell activation
Regulates: regulates T cell differentiation
Child terms with annotated genes: regulation of T cell differentiation in thymus (7); regulation of extrathymic T cell differentiation (2); regulation of memory T cell differentiation (2); negative regulation of T cell differentiation (23); positive regulation of T cell differentiation (36); regulation of cytotoxic T cell differentiation (2); regulation of gamma-delta T cell differentiation (1); regulation of regulatory T cell differentiation (13); regulation of alpha-beta T cell differentiation (31)
